Organism: Xenopus laevis
Source: Gene Ontology annotations
Aspect: molecular function
Evidence codes: IEA electronic annotation

Genes annotated directly (1):
- renbp.L (renin binding protein L homeolog): enables, IEA

GO term: N-acylglucosamine 2-epimerase activity
Catalysis of the reaction: N-acyl-D-glucosamine = N-acyl-D-mannosamine.
Identifier: GO:0050121
Parent terms: is a racemase and epimerase activity, acting on carbohydrates and derivatives
